Organism: Danio rerio
Source: ZFIN single-gene phenotypes, by affected structure or process
Aspect: biological process

Genes whose perturbation gives this phenotype (4):
- chd7 (chromodomain helicase DNA binding protein 7): (disrupted) TU + MO5-chd7 ZDB-PUB-180418-60; (disrupted) chd7<hsi3/hsi3> ZDB-PUB-180418-60; (disrupted) chd7<hsi3/+> ZDB-PUB-180418-60
- lmod1a (leiomodin 1a (smooth muscle)): (decreased frequency) lmod1a<zf4022/zf4022> ZDB-PUB-240815-10; (decreased propagation velocity) lmod1a<zf4022/zf4022> ZDB-PUB-240815-10; (decreased rate) lmod1a<zf4022/zf4022> ZDB-PUB-240815-10
- sox10 (SRY-box transcription factor 10): (process quality) sox10<t3/t3> ZDB-PUB-170217-2
- unc45a (unc-45 myosin chaperone A): (decreased process quality) unc45a<tr12/tr12> ZDB-PUB-181212-31; (decreased process quality) WT + MO3-unc45a ZDB-PUB-181212-31

Phenotype: intestinal motility
Contractions of the intestinal tract that include peristalsis (moving contents onward) and non-peristaltic movement (moving contents back and forth).
Identifier: GO:0120054
Parent terms: is a digestive system process
